susceptibility to natural killer cell mediated cytotoxicity
Macaca mulatta, Gene Ontology annotations

The process of causing a cell to become susceptible to natural killer cell mediated cytotoxicity.

Identifier: GO:0042271
Synonyms: susceptibility to natural killer cell mediated cell death; susceptibility to natural killer cell mediated cell killing; susceptibility to NK cell mediated cell death; susceptibility to NK cell mediated cell killing; susceptibility to NK cell mediated cytolysis; susceptibility to NK cell mediated cytotoxicity
Parent terms: is a positive regulation of natural killer cell mediated cytotoxicity
Aspect: biological process
Evidence codes: IBA biological aspect of ancestor; IEA electronic annotation

Genes annotated directly (4):
- PVR (PVR cell adhesion molecule): involved in, IEA
- LOC714190 (poliovirus receptor homolog): involved in, IEA
- NECTIN2 (nectin cell adhesion molecule 2): involved in, IEA
- CADM1 (cell adhesion molecule 1): involved in, IBA; IEA
